HMGN2 (Homo sapiens): relations recorded in curated interaction databases

HMGN2 interacts with ABCF1 (IntAct/BioGRID) [PMID 30021884]; ACTC1 (BioGRID) [PMID 30890647]; AIDA (IntAct/BioGRID) [PMID 30021884]; ALPK3 (IntAct/BioGRID) [PMID 30021884]; ANKRD31 (IntAct/BioGRID) [PMID 30021884]; APEX1 (BioGRID) [PMID 34079125]; ARAF (BioGRID) [PMID 29777862]; ARF1 (BioGRID) [PMID 35844135]; ARHGAP27 (IntAct/BioGRID) [PMID 30021884]; ARHGAP4 (IntAct/BioGRID) [PMID 30021884]; ARHGEF2 (BioGRID) [PMID 35831314]; ASF1A (BioGRID) [PMID 34079125]; ASXL1 (IntAct/BioGRID) [PMID 30021884, 36180891]; ASXL2 (BioGRID) [PMID 36180891]; ASXL3 (BioGRID) [PMID 36180891]; ATG16L1 (BioGRID) [PMID 30196744]; ATPAF2 (IntAct/BioGRID) [PMID 30021884]; ATRIP (IntAct/BioGRID) [PMID 24981860]; ATXN7L1 (IntAct/BioGRID) [PMID 30021884]; BARD1 (BioGRID) [PMID 35271311]; BAZ1A (BioGRID) [PMID 35271311]; BAZ1B (BioGRID) [PMID 35271311]; BAZ2B (IntAct) [PMID 30021884]; BCAR1 (BioGRID) [PMID 33001583]; BRD4 (BioGRID) [PMID 32416067].
HMGN2 interacts with CAPG (IntAct/BioGRID) [PMID 30021884]; CASP9 (IntAct) [PMID 25519916]; CAST (IntAct/BioGRID) [PMID 30021884]; CBX3 (IntAct/BioGRID) [PMID 30021884]; CDK12 (BioGRID) [PMID 35831314]; CDK2 (BioGRID) [PMID 21319273]; CENPA (BioGRID) [PMID 34079125]; CFAP418 (BioGRID) [PMID 35831314]; CHD6 (IntAct/BioGRID) [PMID 30021884]; CHMP1A (IntAct/BioGRID) [PMID 28514442, 33961781]; CHMP2B (BioGRID) [PMID 35831314]; CIT (BioGRID) [PMID 31586073]; CLPX (BioGRID) [PMID 35831314]; DCPS (BioGRID) [PMID 29478914]; DDX52 (IntAct/BioGRID) [PMID 30021884]; EGFR (BioGRID) [PMID 28065597]; EIF2AK2 (BioGRID) [PMID 35831314]; EP300 (BioGRID/HPRD) [PMID 10207070, 10753971, 30110629]; ESR1 (BioGRID) [PMID 23403292]; FANCD2 (BioGRID) [PMID 31180492]; FLYWCH1 (IntAct/BioGRID) [PMID 30021884]; GBE1 (IntAct/BioGRID) [PMID 28514442, 33961781]; GINS2 (BioGRID) [PMID 35831314]; GRAMD1A (IntAct/BioGRID) [PMID 30021884]; GRB2 (IntAct) [PMID 17474147].
HMGN2 interacts with H1-1 (IntAct/BioGRID) [PMID 30021884]; H1-4 (IntAct/BioGRID) [PMID 30021884]; H1-5 (IntAct/BioGRID) [PMID 30021884]; H2AC11 (IntAct/BioGRID) [PMID 24981860, 28514442]; H2AC12 (IntAct/BioGRID) [PMID 30021884]; H2AC13 (IntAct/BioGRID) [PMID 24981860, 28514442]; H2AC15 (IntAct/BioGRID) [PMID 24981860, 28514442]; H2AC16 (IntAct/BioGRID) [PMID 24981860, 28514442]; H2AC17 (IntAct/BioGRID) [PMID 24981860, 28514442]; H2AC4 (IntAct/BioGRID) [PMID 30021884]; H2AC8 (IntAct/BioGRID) [PMID 30021884]; H2BC12L (IntAct/BioGRID) [PMID 30021884]; H2BC18 (IntAct/BioGRID) [PMID 30021884]; H2BC21 (IntAct/BioGRID) [PMID 30021884]; H2BC5 (BioGRID) [PMID 24981860]; H2BC9 (IntAct/BioGRID) [PMID 30021884]; H3-4 (IntAct/BioGRID) [PMID 30021884]; H3-7 (BioGRID) [PMID 30021884]; H3C1 (IntAct/BioGRID) [PMID 24981860, 29568061]; H3C10 (IntAct/BioGRID) [PMID 24981860, 29568061]; H3C11 (IntAct/BioGRID) [PMID 24981860, 29568061]; H3C12 (IntAct/BioGRID) [PMID 24981860, 29568061]; H3C13 (IntAct) [PMID 30021884]; H3C14 (IntAct) [PMID 30021884]; H3C15 (IntAct) [PMID 30021884].
HMGN2 interacts with H3C2 (IntAct/BioGRID) [PMID 24981860, 29568061]; H3C3 (IntAct/BioGRID) [PMID 24981860, 29568061]; H3C4 (IntAct/BioGRID) [PMID 24981860, 29568061]; H3C6 (IntAct/BioGRID) [PMID 24981860, 29568061]; H3C7 (IntAct/BioGRID) [PMID 24981860, 29568061]; H3C8 (IntAct/BioGRID) [PMID 24981860, 29568061]; H4C1 (IntAct/BioGRID) [PMID 30021884, 30804502]; H4C11 (IntAct/BioGRID) [PMID 30021884, 30804502]; H4C12 (IntAct/BioGRID) [PMID 30021884, 30804502]; H4C13 (IntAct/BioGRID) [PMID 30021884, 30804502]; H4C14 (IntAct/BioGRID) [PMID 30021884, 30804502]; H4C15 (IntAct/BioGRID) [PMID 30021884, 30804502]; H4C16 (IntAct/BioGRID) [PMID 30021884, 30804502]; H4C2 (IntAct/BioGRID) [PMID 30021884, 30804502]; H4C3 (IntAct/BioGRID) [PMID 30021884, 30804502]; H4C4 (IntAct/BioGRID) [PMID 30021884, 30804502]; H4C5 (IntAct/BioGRID) [PMID 30021884, 30804502]; H4C6 (IntAct/BioGRID) [PMID 30021884, 30804502]; H4C8 (IntAct/BioGRID) [PMID 30021884, 30804502]; H4C9 (IntAct/BioGRID) [PMID 30021884, 30804502]; HERC1 (IntAct/BioGRID) [PMID 30021884]; HMGN1 (BioGRID/HPRD) [PMID 7563062, 24981860]; HMGN4 (BioGRID) [PMID 24981860]; HNF4G (IntAct/BioGRID) [PMID 30021884]; HPF1 (BioGRID) [PMID 28190768].
HMGN2 interacts with HSPA1A (BioGRID) [PMID 32687490]; HSPA1B (BioGRID) [PMID 32687490]; HSPA7 (IntAct/BioGRID) [PMID 30021884, 32687490]; HSPA8 (BioGRID) [PMID 32687490]; IGFBP3 (BioGRID) [PMID 30725116]; IKZF1 (BioGRID) [PMID 35583604]; IKZF3 (BioGRID) [PMID 35583604]; ITGB6 (IntAct/BioGRID) [PMID 30021884]; KAT2B (BioGRID/HPRD) [PMID 10207070]; KAT6A (BioGRID) [PMID 36180891]; KCNK16 (IntAct/BioGRID) [PMID 30021884]; KDM8 (IntAct/BioGRID) [PMID 24981860]; KIF14 (BioGRID) [PMID 31586073]; KIF20A (BioGRID) [PMID 31586073]; KLHL36 (IntAct/BioGRID) [PMID 28514442, 33961781]; KMT5A (IntAct/BioGRID) [PMID 24981860]; LRRIQ4 (IntAct/BioGRID) [PMID 30021884]; LRRK2 (IntAct) [PMID 24947832]; MACROH2A1 (IntAct/BioGRID) [PMID 24981860, 28514442]; MACROH2A2 (BioGRID) [PMID 35271311]; MAPK6 (IntAct/BioGRID) [PMID 26972000]; MAPT (IntAct) [PMID 26269332, 35063084]; MDC1 (BioGRID) [PMID 35271311]; MECP2 (BioGRID) [PMID 35271311]; MEGF10 (IntAct/BioGRID) [PMID 30021884].
HMGN2 interacts with MON2 (IntAct/BioGRID) [PMID 30021884]; MTNR1A (IntAct/BioGRID) [PMID 26514267]; MXRA5 (IntAct/BioGRID) [PMID 30021884]; MYC (BioGRID) [PMID 30415952]; MYL2 (IntAct/BioGRID) [PMID 30021884]; MYO5C (IntAct/BioGRID) [PMID 30021884]; NAA40 (BioGRID) [PMID 33916271, 35271311]; NEK11 (IntAct/BioGRID) [PMID 30021884]; NIFK (BioGRID) [PMID 34079125]; NLRP7 (BioGRID) [PMID 33838681]; NR2C2 (BioGRID) [PMID 30463901]; NSD2 (BioGRID) [PMID 35271311]; OPTN (BioGRID) [PMID 33545068]; OSBPL9 (BioGRID) [PMID 35831314]; OSER1 (IntAct/BioGRID) [PMID 30021884]; PAK4 (IntAct) [PMID 29100370]; PARP1 (BioGRID) [PMID 28190768]; PARP2 (IntAct/BioGRID) [PMID 21812934, 28514442, 33961781]; PARVB (BioGRID) [PMID 35271311]; PCF11 (IntAct/BioGRID) [PMID 30021884]; PCLO (IntAct/BioGRID) [PMID 30021884]; PDCD11 (IntAct/BioGRID) [PMID 30021884]; PDCD4 (IntAct/BioGRID) [PMID 30021884]; PHF8 (IntAct/BioGRID) [PMID 30021884]; PIAS1 (BioGRID) [PMID 34537242].
HMGN2 interacts with PPIAL4C (IntAct/BioGRID) [PMID 30021884]; PRC1 (BioGRID) [PMID 31586073]; PRDX2 (BioGRID) [PMID 35831314]; PRKACA (HPRD) [PMID 11438671]; PRKCA (BioGRID/HPRD) [PMID 11438671]; PYGB (IntAct/BioGRID) [PMID 28514442]; RAB5A (IntAct/BioGRID) [PMID 31980649]; RABEP1 (IntAct/BioGRID) [PMID 30021884]; RAF1 (BioGRID) [PMID 36244648]; RHOA (BioGRID) [PMID 31871319]; RHOH (IntAct/BioGRID) [PMID 30021884]; RHOXF2 (IntAct/BioGRID) [PMID 30021884]; RND1 (BioGRID) [PMID 31871319]; RPF2 (IntAct/BioGRID) [PMID 30021884]; RPL23A (IntAct/BioGRID) [PMID 30021884]; RPL26L1 (BioGRID) [PMID 24981860]; RPL31 (BioGRID) [PMID 34079125]; RPS6KA3 (HPRD) [PMID 11438671]; RPS8 (IntAct/BioGRID) [PMID 30021884]; S100A13 (BioGRID) [PMID 35831314]; SHOC2 (IntAct/BioGRID) [PMID 30021884]; SLU7 (IntAct/BioGRID) [PMID 30021884]; SMARCB1 (IntAct) [PMID 30108113]; SPATS1 (IntAct/BioGRID) [PMID 30021884]; SRPK2 (BioGRID) [PMID 26167880].
HMGN2 interacts with STAC3 (IntAct/BioGRID) [PMID 30021884]; SUN2 (IntAct/BioGRID) [PMID 30021884]; SVIL (IntAct/BioGRID) [PMID 30021884]; SWSAP1 (IntAct) [PMID 31665741]; SYNE1 (IntAct/BioGRID) [PMID 30021884]; SYNE2 (BioGRID) [PMID 30021884]; TBC1D4 (IntAct/BioGRID) [PMID 30021884]; TBK1 (BioGRID) [PMID 37506885]; TERF2 (IntAct/BioGRID) [PMID 21044950]; TFIP11 (IntAct/BioGRID) [PMID 30021884]; TLX3 (IntAct/BioGRID) [PMID 30021884]; TMPO (BioGRID) [PMID 35831314]; TOLLIP (BioGRID) [PMID 33545068]; TOP3B (IntAct/BioGRID) [PMID 24981860]; TPPP (IntAct/BioGRID) [PMID 30021884]; TRIM67 (BioGRID) [PMID 36215168]; TSG101 (BioGRID) [PMID 35831314]; TWF2 (IntAct/BioGRID) [PMID 30021884]; UBAC1 (IntAct/BioGRID) [PMID 30021884]; UBC (BioGRID) [PMID 23314748]; UBE2I (BioGRID) [PMID 17709345]; UBE2O (BioGRID) [PMID 36273042]; USF3 (IntAct/BioGRID) [PMID 30021884]; USP14 (BioGRID) [PMID 30425250]; UTRN (IntAct/BioGRID) [PMID 30021884].
HMGN2 interacts with WDR48 (BioGRID) [PMID 35831314]; WDR49 (IntAct/BioGRID) [PMID 30021884]; WNK1 (IntAct/BioGRID) [PMID 30021884]; ZC3H18 (BioGRID) [PMID 29298432]; ZNF280C (BioGRID) [PMID 35271311]; ZRANB1 (BioGRID) [PMID 35944360].